GO term: G protein-coupled UTP receptor activity
Species: Gallus gallus
Database: Gene Ontology annotations
Description: Combining with a nucleotide and transmitting the signal to a heterotrimeric G-protein complex to initiate a change in cell activity, activated by UTP.
Identifier: GO:0045030
Parent terms: is a G protein-coupled pyrimidinergic nucleotide receptor activity
Aspect: molecular function
Evidence codes: IBA biological aspect of ancestor; IEA electronic annotation

Genes annotated directly (3):
- P2RY2 (purinergic receptor P2Y2): enables, IBA
- P2RY4 (pyrimidinergic receptor P2Y4): enables, IBA; IEA
- P2RY6 (pyrimidinergic receptor P2Y6): enables, IBA; IEA
